# PD229845

Organism: Homo sapiens
Source: Probes & Drugs

Targets (7):
- HSD17B10 (hydroxysteroid 17-beta dehydrogenase 10): biochemical pActivity 4.6
- HPGD (15-hydroxyprostaglandin dehydrogenase): biochemical pActivity 4.5
- KDM4E (lysine demethylase 4E): biochemical pActivity 4.5
- FBXO3 (F-box protein 3): biochemical pActivity 5.81
- GAA (alpha glucosidase): biochemical pActivity 4.45
- ALDH1A1 (aldehyde dehydrogenase 1 family member A1): biochemical pActivity 4.55
- CASP1 (caspase 1): biochemical pActivity 4.5
